PDZ domain binding
Xenopus tropicalis, Gene Ontology annotations

Binding to a PDZ domain of a protein, a domain found in diverse signaling proteins.

Identifier: GO:0030165
Synonyms: DHR-domain binding; GLGF-domain binding
Parent terms: is a protein domain specific binding
Aspect: molecular function
Evidence codes: IEA electronic annotation; ISS sequence or structural similarity

Genes annotated directly (2):
- clcn3 (chloride channel, voltage-sensitive 3): enables, ISS
- lnx2 (ligand of numb-protein X 2): enables, IEA
